Organism: Xenopus tropicalis
Source: Alliance of Genome Resources disease annotations
Evidence codes: IEA electronic annotation

Associated genes (1):
- rpgr (retinitis pigmentosa GTPase regulator): implicated via orthology, IEA based on RPGR (Hsa)

Disease: X-linked retinitis pigmentosa and sinorespiratory infections
A syndrome characterized by retinitis pigmentosa and recurrent respiratory infections with nasal ciliary abnormalities and hearing loss in some patients that has material basis in mutation in the RPGR gene on chromosome Xp11.4.
Identifier: DOID:0112124
Synonyms: primary ciliary dyskinesia-retinitis pigmentosa syndrome; RPSRDF; X-linked retinitis pigmentosa and sinorespiratory infections, with or without deafness
Parent terms: is a X-linked monogenic disease; is a retinitis pigmentosa; is a syndrome; is a Respiratory Tract Infections; is a Deafness
